PD129042
Homo sapiens, Probes & Drugs

Targets (4):
- PDK4 (pyruvate dehydrogenase kinase 4): biochemical pActivity 6.92
- PDK1 (pyruvate dehydrogenase kinase 1): biochemical pActivity 6.92
- PDK3 (pyruvate dehydrogenase kinase 3): biochemical pActivity 6.92
- PDK2 (pyruvate dehydrogenase kinase 2): biochemical pActivity 6.92
